Organism: Macaca mulatta
Source: Gene Ontology annotations
Aspect: molecular function
Evidence codes: IBA biological aspect of ancestor; IEA electronic annotation; ISS sequence or structural similarity

Genes annotated directly (6):
- ALPK1 (alpha kinase 1): enables, IBA; IEA
- FBP1 (fructose-bisphosphatase 1): enables, ISS
- FUOM (fucose mutarotase): enables, IEA
- GPI (glucose-6-phosphate isomerase): enables, IBA
- LOC719831: enables, IEA
- pgi: enables, IBA

Further genes annotated to more specific terms (56):
- ACR (acrosin)
- ALDOA (aldolase, fructose-bisphosphate A)
- ALDOB (aldolase, fructose-bisphosphate B)
- ALLC (allantoicase)
- ASGR1 (asialoglycoprotein receptor 1)
- ASGR2 (asialoglycoprotein receptor 2)
- CD209 (CD209 molecule)
- CD209L2 (C-type lectin CD209L2)
- CLEC10A (C-type lectin domain containing 10A)
- CLEC17A (C-type lectin domain containing 17A)
- CLEC4A (C-type lectin domain family 4 member A)
- CLEC4D (C-type lectin domain family 4 member D)
- CLEC4G (C-type lectin domain family 4 member G)
- CLEC6A (C-type lectin domain containing 6A)
- CLN5 (CLN5 lysosomal BMP synthase)
- COLEC10 (collectin subfamily member 10)
- COLEC11 (collectin subfamily member 11)
- EGLN1 (egl-9 family hypoxia inducible factor 1)
- EGLN2 (egl-9 family hypoxia inducible factor 2)
- EGLN3 (egl-9 family hypoxia inducible factor 3)
- ENG (endoglin)
- G6PD (glucose-6-phosphate dehydrogenase)
- GALK1 (galactokinase 1)
- GCK (glucokinase)
- HK1 (hexokinase 1)
- HK2 (hexokinase 2)
- HK3 (hexokinase 3)
- HKDC1 (hexokinase domain containing 1)
- IGF2R (insulin like growth factor 2 receptor)
- LMAN1 (lectin, mannose binding 1)
- LMAN1L (lectin, mannose binding 1 like)
- LMAN2 (lectin, mannose binding 2)
- LMAN2L (lectin, mannose binding 2 like)
- LOC715795 (solute carrier family 2, facilitated glucose transporter member 3)
- MBL2 (mannose binding lectin 2)
- MRC1 (mannose receptor C-type 1)
- OGFOD1 (2-oxoglutarate and iron dependent oxygenase domain containing 1)
- OGFOD2 (2-oxoglutarate and iron dependent oxygenase domain containing 2)
- OGFOD3 (2-oxoglutarate and iron dependent oxygenase domain containing 3)
- P3H1 (prolyl 3-hydroxylase 1)
- P3H2 (prolyl 3-hydroxylase 2)
- P3H3 (prolyl 3-hydroxylase 3)
- P4HA1 (prolyl 4-hydroxylase subunit alpha 1)
- P4HA2 (prolyl 4-hydroxylase subunit alpha 2)
- P4HA3 (prolyl 4-hydroxylase subunit alpha 3)
- P4HTM (prolyl 4-hydroxylase, transmembrane)
- PFKL (phosphofructokinase, liver type)
- PFKM (phosphofructokinase, muscle)
- PHYH (phytanoyl-CoA 2-hydroxylase)
- PLOD1 (procollagen-lysine,2-oxoglutarate 5-dioxygenase 1)
- PLOD2 (procollagen-lysine,2-oxoglutarate 5-dioxygenase 2)
- PLOD3 (procollagen-lysine,2-oxoglutarate 5-dioxygenase 3)
- PYGL (glycogen phosphorylase L)
- SELP (selectin P)
- SLC2A3 (solute carrier family 2 (facilitated glucose transporter), member 3)
- SLC2A8 (solute carrier family 2 member 8)

GO term: monosaccharide binding
Binding to a monosaccharide. Monosaccharides are the simplest carbohydrates; they are polyhydroxy aldehydes H[CH(OH)]nC(=O)H or polyhydroxy ketones H[CHOH]nC(=O)[CHOH]mH with three or more carbon atoms. They form the constitutional repeating units of oligo- and polysaccharides.
Identifier: GO:0048029
Parent terms: is a carbohydrate binding; is a small molecule binding
Child terms with annotated genes: galactose binding (2); D-glucose binding (10); D-mannose binding (22); L-ascorbic acid binding (17); fucose binding (6); fructose binding (5)
